hth (homothorax)
Drosophila melanogaster, TFLink, small-scale evidence

Targets (12):
- CG34347 (uncharacterized protein): electrophoretic mobility shift assay [REDfly]; PMID 20965965, 20398649; electrophoretic mobility shift assay [REDfly]; PMID 20965965, 20398649
- CycE (Cyclin E): chromatin immunoprecipitation assay,electrophoretic mobility shift assay [GTRD,REDfly]; PMID 20965965, 19799999, 27924024
- Dll (Distal-less): electrophoretic mobility shift assay [REDfly]; PMID 12408801, 27058369, 20965965
- dpp (decapentaplegic): electrophoretic mobility shift assay [REDfly]; PMID 22824425, 20965965
- lab (labial): electrophoretic mobility shift assay [REDfly]; PMID 20965965, 10529430, 20398649
- ovo (ovo): electrophoretic mobility shift assay [REDfly]; PMID 25557079, 29610332, 20965965
- pnt (pointed): electrophoretic mobility shift assay [REDfly]; PMID 28715417, 20965965
- rho (rhomboid): electrophoretic mobility shift assay [REDfly]; PMID 20965965, 18694568
- slp2 (sloppy paired 2): electrophoretic mobility shift assay [REDfly]; PMID 20965965, 22537495
- sna (snail): electrophoretic mobility shift assay [REDfly]; PMID 20965965, 29225023
- ss (spineless): electrophoretic mobility shift assay [REDfly]; PMID 20965965, 20727877; electrophoretic mobility shift assay [REDfly]; PMID 20965965, 20727877
- vvl (ventral veins lacking): electrophoretic mobility shift assay [REDfly]; PMID 20965965, 31399572
